# resistance to chemicals: decreased (sodium valproate)

Organism: Saccharomyces cerevisiae S288C
Source: Saccharomyces Genome Database phenotype annotations

Genes whose perturbation gives this phenotype (1):
- TPI1 (triose-phosphate isomerase TPI1): conditional, classical genetics PMID:16221686

Parent terms: is a resistance to chemicals: decreased
